mitochondrial complex IV deficiency nuclear type 10
Homo sapiens, Rat Genome Database disease ontology annotations

A COX deficiency, benign infantile mitochondrial myopathy that has material basis in homozygous mutation in the COX14 gene on chromosome 12q13.12.

Identifier: DOID:0070496
Synonyms: MC4DN10
Parent terms: is a autosomal recessive disease; is a COX deficiency, benign infantile mitochondrial myopathy
Evidence codes: IAGP association of genotype and phenotype

Genes annotated directly (1):
- COX14 (cytochrome c oxidase assembly factor COX14): IAGP from ClinVar; IAGP from OMIM
